Organism: Caenorhabditis elegans
Source: WormEnrichr library Anatomy AutoRIF
Set type: genes linked to the term through PubMed papers that mention both

Genes (93):
- glh-1 (ATP-dependent RNA helicase glh-1)
- unc-54 (Myosin-4)
- fem-3 (Sex-determination protein fem-3)
- exo-3 (DNA-(apurinic or apyrimidinic site) endonuclease;exodeoxyribonuclease III)
- lin-42 (PAS domain-containing protein;Period protein homolog lin-42)
- mig-18 (Abnormal cell migration protein 18)
- hus-1 (Checkpoint protein)
- dpff-1 (Zinc finger protein dpff-1)
- fat-5 (Delta(9)-fatty-acid desaturase fat-5)
- let-2 (Collagen alpha-2(IV) chain)
- fbl-1 (Fibulin-1)
- nmy-1 (Myosin-11)
- daf-12 (Nuclear hormone receptor HR3;Nuclear hormone receptor family member daf-12)
- mdl-1 (Mad-like protein 1)
- spc-1 (Spectrin alpha chain)
- myo-3 (Myosin-3)
- cep-1 (Transcription factor cep-1)
- cdk-1 (Cyclin-dependent kinase 1)
- glp-4 (Valine--tRNA ligase)
- pha-4 (Defective pharyngeal development protein 4)
- mdt-30 (Glutamine/asparagine-rich protein mdt-30)
- gly-14 (Alpha-1,3-mannosyl-glycoprotein 2-beta-N-acetylglucosaminyltransferase)
- lars-1 (Leucine--tRNA ligase)
- skn-1 (BZIP domain-containing protein;Protein skinhead-1)
- glp-1 (glp-1/Notch intracellular domain)
- daf-16 (Forkhead box protein O)
- tiar-1 (Cytotoxic granule-associated RNA binding protein tiar-1;RRM domain-containing protein)
- daf-1 (Cell surface receptor daf-1)
- cacn-1 (Splicing factor Cactin)
- mig-17 (Metalloprotease mig-17)
- atg-16.2 (Autophagic-related protein 16.2)
- gas-1 (putative NADH dehydrogenase)
- lin-12 (lin-12/Notch intracellular domain)
- fat-7 (Delta(9)-fatty-acid desaturase fat-7)
- aak-2 (5'-AMP-activated protein kinase catalytic subunit alpha-2)
- mdt-6 (Mediator of RNA polymerase II transcription subunit 6)
- clec-60 (VWFA domain-containing protein)
- pri-1 (DNA primase small subunit)
- dpy-7 (Cuticle collagen dpy-7)
- mpk-1 (Mitogen-activated protein kinase mpk-1)
- daf-2 (Insulin-like receptor subunit beta;Protein kinase domain-containing protein;receptor protein-tyrosine kinase)
- lin-40 (DIOX_N domain-containing protein;ELM2 domain-containing protein)
- daf-18 (Phosphatidylinositol 3,4,5-trisphosphate 3-phosphatase and dual-specificity protein phosphatase daf-18)
- exc-6 (Excretory canal abnormal protein 6)
- gly-13 (Putative alpha-1,3-mannosyl-glycoprotein 2-beta-N-acetylglucosaminyltransferase)
- egl-1 (Programmed cell death activator egl-1)
- ced-3 (Cell death protein 3 subunit p17)
- gld-1 (Female germline-specific tumor suppressor gld-1)
- pash-1 (DRBM domain-containing protein)
- gly-12 (Alpha-1,3-mannosyl-glycoprotein 2-beta-N-acetylglucosaminyltransferase)
- fhod-1 (FH1/FH2 domain-containing protein 3;FH1/FH2 domain-containing protein 3-like;Formin HOmology Domain)
- sma-1 (Spectrin beta chain)
- dpy-13 (Cuticle collagen dpy-13)
- fat-6 (Delta(9)-fatty-acid desaturase fat-6)
- nmy-2 (Myosin-11)
- daf-7 (Dauer larva development regulatory growth factor daf-7)
- fem-1 (Sex-determining protein fem-1)
- fipp-1 (Pre-mRNA polyadenylation factor Fip1 domain-containing protein)
- mxl-2 (Max-like protein homolog 2)
- hlh-30 (Helix-loop-helix protein 30)
- prde-1 (piRNA biogenesis factor prde-1)
- nol-58 (Nop domain-containing protein)
- nhr-49 (NR LBD domain-containing protein;Nuclear hormone receptor family member nhr-49)
- mdt-28 (Coiled-coil domain-containing protein mdt-28)
- gld-2 (Poly(A) RNA polymerase gld-2;polynucleotide adenylyltransferase)
- sex-1 (Steroid hormone receptor family member cnr14)
- cnnm-5 (Metal transporter cnnm-5)
- pie-1 (Pharynx and intestine in excess protein 1)
- wee-1.3 (Membrane-associated tyrosine- and threonine-specific cdc2-inhibitory kinase wee-1.3)
- mev-1 (Succinate dehydrogenase cytochrome b560 subunit, mitochondrial)
- unc-70 (Spectrin beta chain)
- ced-9 (Apoptosis regulator ced-9)
- tyms-1 (Thymidylate synthase)
- pri-2 (DNA primase large subunit)
- sepa-1 (Protein sepa-1)
- mml-1 (BHLH domain-containing protein;Protein WBSCR14 homolog)
- ndk-1 (Nucleoside diphosphate kinase)
- mlc-4 (Myosin regulatory light chain)
- F15E6.3 (Glycine-rich cell wall structural protein)
- ipp-5 (inositol-polyphosphate 5-phosphatase;putative type I inositol 1,4,5-trisphosphate 5-phosphatase)
- cpsf-4 (Cleavage and polyadenylation specificity factor subunit 4)
- sir-2.1 (NAD-dependent protein deacetylase sir-2.1)
- ced-4 (Cell death protein 4)
- apx-1 (Anterior pharynx in excess protein 1;Delta-like protein;EGF-like domain-containing protein)
- mrpl-36 (Ribosomal protein)
- mel-11 (cGMP-dependent protein kinase interacting domain-containing protein)
- div-1 (DNA polymerase alpha subunit B)
- nhr-80 (Nuclear hormone receptor family member nhr-80)
- let-502 (Rho-associated protein kinase let-502)
- lag-2 (Protein lag-2)
- elt-7 (Transcription factor elt-7)
- dod-24 (CUB-like domain-containing protein)
- cct-2 (T-complex protein 1 subunit beta)

Gene list: gonad
